presumptive ectoderm
Danio rerio, ZFIN single-gene phenotypes, by affected structure or process

Presumptive structure at the animal poll of the blastula that will develop into ectoderm via the epiblast. Determined by fate mapping.

Identifier: ZFA:0001376
Synonyms: presumptive epidermis
Parent terms: is a presumptive structure
Aspect: zebrafish anatomy

Genes whose perturbation gives this phenotype (6):
- eaf1 (ELL associated factor 1): (decreased amount) AB + MO1-eaf1 ZDB-PUB-170910-4; (decreased distribution) AB + MO1-eaf1 ZDB-PUB-170910-4
- eaf2 (ELL associated factor 2): (decreased distribution) AB + MO1-eaf2 ZDB-PUB-170910-4; (decreased amount) AB + MO1-eaf2 ZDB-PUB-170910-4
- lbx2 (ladybird homeobox 2): (decreased amount) AB/TU + MO4-tp53 + MO5-lbx2 + MO8-lbx2 ZDB-PUB-141106-9; (decreased distribution) AB/TU + MO4-tp53 + MO5-lbx2 + MO8-lbx2 ZDB-PUB-141106-9; (decreased amount) AB/TU + MO4-tp53 + MO6-lbx2 + MO7-lbx2 ZDB-PUB-141106-9; 1 more
- pcgf5a (polycomb group ring finger 5a): (decreased distribution) WT + MO1-pcgf5a ZDB-PUB-240327-8
- pou5f3 (POU domain, class 5, transcription factor 3): (ventral region physical object quality) pou5f3<m793/m793> (AB/TL) ZDB-PUB-131218-14
- zdhhc13 (zDHHC palmitoyltransferase 13): (ventral region decreased distribution) AB + MO2-zdhhc13 ZDB-PUB-140513-202; (ventral region decreased distribution) AB + MO1-zdhhc13 ZDB-PUB-140513-202
